Organism: Homo sapiens
Source: Human Reference Atlas ASCT+B tables
Organ: allen brain
References: https://doi.org/10.64898/2025.12.15.694530

Gene markers (2):
- AC046195.2
- DGKK (diacylglycerol kinase kappa)

Cell type: STR-BF TAC3-PLPP4-LHX8 GABA, allen brain
Located in: gray matter of forebrain
